Organism: Homo sapiens
Source: Enrichr library Orphanet Augmented 2021
Set type: genes associated with a disease
Resource: http://www.orphadata.org/

Genes (101):
COL6A1, GNG12, MMP2, FKBP10, CPZ, LOXL2, COL3A1, COL1A1, GLI2, FN1, LAMB1, ARSJ, COL5A2, FAP, MEDAG, LTBP2, FGF2, SVEP1, POSTN, RND3, FOXL1, COL5A1, TBX18, FKBP9, KIRREL1,
LRRC15, MSRB3, EDNRA, OSMR, CAVIN1, SRPX, CALD1, FBN1, GPR176, PAPPA, CCN1, CAV1, GLIS1, HAS2, NNMT, CCN2, MRGPRF, PCOLCE, GPX8, SCARA3, CCDC80, EXT1, MRC2, ANTXR1, PXDN,
PARVA, WNT5A, FOXF2, CLMP, PCDH18, PRRX1, TWIST1, LOXL1, TPM2, EHD2, BICC1, COL4A1, TGFB1I1, NID2, ITGBL1, SYNC, IFNWP19, ADAMTS1, ADAMTSL1, SNAI2, EFEMP1, FBLN1, GAS1, BNC1, LOX,
FRMD6, ARSI, AXL, TWIST2, NGF, SERPINH1, SRPX2, SYDE1, BDKRB2, VEGFC, CHST3, HTRA1, IGFBP6, COL4A2, PRRX2, COL16A1, SFRP1, CAVIN3, FST, GJA1, GLT8D2, FOXC2, TPBG, C1R, FSTL1,
COL12A1

Gene list: Barber-Say syndrome ORPHA:1231
